Organism: Mus musculus
Source: miEAA, miRTarBase mature

microRNAs (10):
mmu-miR-124-3p mmu-miR-136-5p mmu-miR-1955-5p mmu-miR-466d-5p mmu-miR-466i-5p mmu-miR-466k mmu-miR-466l-5p mmu-miR-669h-3p mmu-miR-669k-3p mmu-miR-675-3p

microRNA set: Zfp46
